Set: hypoglycemia
Species: Homo sapiens
Database: Enrichr library OMIM Expanded
Set type: genes associated with a disease
Resource: http://www.omim.org/downloads

Genes (84):
ADCY2 PRKACA FUS HADH APC BUB1 TSHR CTBP1 EP300 KPNA2 CTNNB1 PIK3R1 POU2F1 SMAD1 LHB THRA KCNJ11 STAT3 CCND1 HDAC2 HNF1A CSNK2A2 IQGAP1 PTPRK PLAG1
PCK1 PTPRU GTF2B HMGA2 PPARA HNF1B CSNK2A1 CDK1 ADRB2 GNAQ PTGIR TSHB ADCY1 HSP90AA1 NHERF1 LHCGR CREB1 CAV3 VIPR1 GCK OPRD1 PTK2 ADORA2A ADCY5 ARHGEF4
SLC16A1 AHR MEN1 NR2F1 CGA GNAS AIP PPP2CA GNAI2 AXIN2 FOS GIPC1 JAK1 CDX2 DRD1 CEBPA RGS18 CAV1 DRD2 IGF1R ARNT CRHR1 INSR CREBBP JAK2
EGFR AKAP13 PTPN13 NCOR2 RELA HNF4A CXCR2 NFKB1 TFAP2A
